Disease: combined oxidative phosphorylation deficiency 2
Species: Saccharomyces cerevisiae S288C
Database: Alliance of Genome Resources disease annotations
Description: A combined oxidative phosphorylation deficiency that has material basis in homozygous or compound heterozygous mutation in the MRPS16 gene on chromosome 10q22.2.
Identifier: DOID:0111483
Synonyms: agenesis of corpus callosum with dysmorphism and fatal lactic acidosis; COMBINED OXIDATIVE PHOSPHORYLATION DEFECT TYPE 2; COXPD2; MRPS16-RELATED CONDITION
Parent terms: is a autosomal recessive disease; is a combined oxidative phosphorylation deficiency; is a lactic acidosis; is a Agenesis of Corpus Callosum; is a Craniofacial Abnormalities
Evidence codes: IEA electronic annotation

Associated genes (1):
- MRPS16 (mitochondrial 37S ribosomal protein bS16m MRPS16): implicated via orthology, IEA based on MRPS16 (Hsa)
